Organism: Homo sapiens
Source: Harmonizome dataset Guide to Pharmacology Chemical Ligands of Receptors
Set type: ligand (chemical)
Association: receptor-ligand (chemical) associations by expert curation
Measurement: association by literature curation

Genes (9):
- HDAC6 (histone deacetylase 6)
- HDAC1 (histone deacetylase 1)
- HDAC5 (histone deacetylase 5)
- HDAC8 (histone deacetylase 8)
- HDAC9 (histone deacetylase 9)
- HDAC2 (histone deacetylase 2)
- HDAC3 (histone deacetylase 3)
- HDAC10 (histone deacetylase 10)
- HDAC11 (histone deacetylase 11)

Gene list: vorinostat
Link: http://www.guidetopharmacology.org/GRAC/LigandDisplayForward?ligandId=6852
